Gene list: attachment of mitotic spindle microtubules to kinetochore (GO:0051315)
Species: Caenorhabditis elegans
Database: WormEnrichr library GO Biological Process AutoRIF
Set type: genes linked to the term through PubMed papers that mention both

Genes (9):
air-2, cccp-1, him-10, klp-18, klp-19, klp-7, san-1, sep-1, zyg-9
